oxidized purine nucleobase lesion DNA N-glycosylase activity
Drosophila melanogaster, Gene Ontology annotations

Catalysis of the removal of oxidized purine bases by cleaving the N-C1' glycosidic bond between the oxidized purine and the deoxyribose sugar. The reaction involves the formation of a covalent enzyme-substrate intermediate. Release of the enzyme and free base by a beta-elimination or a beta, gamma-elimination mechanism results in the cleavage of the DNA backbone 3' of the apurinic (AP) site.

Identifier: GO:0008534
Synonyms: oxidized purine base lesion DNA N-glycosylase activity
Parent terms: is a oxidized base lesion DNA N-glycosylase activity
Child terms with annotated genes: 8-oxo-7,8-dihydroguanine DNA N-glycosylase activity (1)
Aspect: molecular function
Evidence codes: IDA direct assay; IEA electronic annotation

Genes annotated directly (2):
- Ogg1 (8-oxoguanine DNA glycosylase): enables, IEA
- RpS3 (Ribosomal protein S3): enables, IDA PMID:8641296
